GO term: 1-alkyl-2-acetylglycerophosphocholine esterase activity
Species: Xenopus laevis
Database: Gene Ontology annotations
Description: Catalysis of the reaction: a 1-O-alkyl-2-acetyl-sn-glycero-3-phosphocholine + H2O = 1-O-alkyl-sn-glycero-3-phosphocholine + acetate + H+.
Identifier: GO:0003847
Synonyms: 1-alkyl-2-acetyl-sn-glycero-3-phosphocholine acetohydrolase activity; 2-acetyl-1-alkylglycerophosphocholine esterase activity
Parent terms: is a carboxylic ester hydrolase activity
Aspect: molecular function
Evidence codes: IEA electronic annotation

Genes annotated directly: enables, IEA (6):
- pla2g7.L (phospholipase A2 group VII L homeolog)
- pafah2.L (platelet-activating factor acetylhydrolase 2 L homeolog)
- pafah1b3.S (platelet activating factor acetylhydrolase 1b catalytic subunit 3 S homeolog)
- pafah1b3.L (platelet activating factor acetylhydrolase 1b catalytic subunit 3 L homeolog)
- pafah1b2.S (platelet activating factor acetylhydrolase 1b catalytic subunit 2 S homeolog)
- pafah1b2.L (platelet activating factor acetylhydrolase 1b catalytic subunit 2 L homeolog)
